microRNA set: Fat3
Species: Mus musculus
Database: miEAA, miRTarBase mature

microRNAs (13):
mmu-miR-466f-3p mmu-miR-200a-3p mmu-miR-7b-5p mmu-miR-141-3p mmu-miR-7a-5p mmu-miR-541-5p mmu-miR-466m-3p mmu-miR-466i-3p mmu-miR-19b-3p mmu-miR-301b-3p mmu-miR-466o-3p mmu-miR-329-3p mmu-miR-362-3p
